Organism: Arabidopsis thaliana
Source: Gene Ontology annotations
Aspect: biological process
Evidence codes: IMP mutant phenotype

Genes annotated directly (1):
- LHW (transcription factor-like protein): acts upstream of or within, IMP PMID:17626058

GO term: stele development
The process whose specific outcome is the progression of the stele over time, from its formation to the mature structure. The stele is the central column of primary vascular tissue in the root and any tissue that it surrounds.
Identifier: GO:0010479
Parent terms: is a plant gross anatomical part developmental process; part of root development
